Relations of Homo sapiens DNAJC19 in curated interaction databases, through Pathway Commons

DNAJC19 interacts with ABCB7 (BioGRID) [PMID 33957083]; ABTB2 (BioGRID) [PMID 33961781]; ACAD9 (BioGRID) [PMID 33957083]; ACOT1 (BioGRID) [PMID 33957083]; ACVR2B (BioGRID) [PMID 33961781]; AFG3L2 (BioGRID) [PMID 33957083, 33961781]; ANP32B (BioGRID) [PMID 33957083]; APP (BioGRID) [PMID 21832049]; AQP3 (BioGRID) [PMID 33961781]; ATP2A1 (BioGRID) [PMID 33961781]; ATPAF1 (BioGRID) [PMID 33957083]; BIRC5 (DIP) [PMID 27389535]; C1QBP (BioGRID) [PMID 33957083]; CCDC47 (BioGRID) [PMID 33957083]; CD53 (BioGRID) [PMID 33961781]; CHCHD2 (BioGRID) [PMID 33957083]; CLPP (DIP/BioGRID) [PMID 27389535, 32628020]; CMAS (BioGRID) [PMID 33957083]; COQ5 (BioGRID) [PMID 33957083]; COQ7 (DIP) [PMID 27389535]; COQ9 (BioGRID) [PMID 27499296]; CORO7 (BioGRID) [PMID 33961781]; COX5B (BioGRID) [PMID 33957083]; DAP3 (BioGRID) [PMID 33957083]; DCAF7 (BioGRID) [PMID 33957083].
DNAJC19 interacts with DDRGK1 (BioGRID) [PMID 32807901]; DGCR2 (BioGRID) [PMID 33957083]; DICER1 (BioGRID) [PMID 33957083]; DLST (BioGRID) [PMID 33957083]; DNMT1 (BioGRID) [PMID 33957083]; DUOXA2 (BioGRID) [PMID 33961781]; ECHS1 (BioGRID) [PMID 33957083]; ECSIT (BioGRID) [PMID 33957083]; EFTUD2 (BioGRID) [PMID 28515276]; ETFA (BioGRID) [PMID 33957083]; ETFB (BioGRID) [PMID 33957083]; FBXO31 (IntAct/BioGRID) [PMID 26496610]; FLOT1 (BioGRID) [PMID 33957083]; FLOT2 (BioGRID) [PMID 33957083]; FPR1 (BioGRID) [PMID 33961781]; FZR1 (BioGRID) [PMID 33306668]; GHRL (BioGRID) [PMID 33961781]; GPX4 (DIP) [PMID 27389535]; GRPEL1 (IntAct) [PMID 23263864]; GUF1 (BioGRID) [PMID 33957083]; H4C1 (BioGRID) [PMID 30804502]; H4C11 (BioGRID) [PMID 30804502]; H4C12 (BioGRID) [PMID 30804502]; H4C13 (BioGRID) [PMID 30804502]; H4C14 (BioGRID) [PMID 30804502].
DNAJC19 interacts with H4C15 (BioGRID) [PMID 30804502]; H4C16 (BioGRID) [PMID 30804502]; H4C2 (BioGRID) [PMID 30804502]; H4C3 (BioGRID) [PMID 30804502]; H4C4 (BioGRID) [PMID 30804502]; H4C5 (BioGRID) [PMID 30804502]; H4C6 (BioGRID) [PMID 30804502]; H4C8 (BioGRID) [PMID 30804502]; H4C9 (BioGRID) [PMID 30804502]; HADHA (BioGRID) [PMID 33957083]; HADHB (BioGRID) [PMID 33957083]; HAX1 (BioGRID) [PMID 33957083]; HCRTR2 (BioGRID) [PMID 33961781]; HNRNPA0 (BioGRID) [PMID 33957083]; HNRNPA1 (BioGRID) [PMID 33957083]; HSPA1L (BioGRID) [PMID 22939629]; HSPA5 (BioGRID) [PMID 22939629]; HSPA9 (IntAct/BioGRID) [PMID 20053669, 22544056, 23263864]; IARS2 (BioGRID) [PMID 33957083]; IBA57 (BioGRID) [PMID 33957083]; IMMP2L (IntAct/BioGRID) [PMID 31617661]; IMMT (BioGRID) [PMID 33957083]; INS (BioGRID) [PMID 32457219]; IPO7 (BioGRID) [PMID 33957083]; LETM1 (BioGRID) [PMID 33957083].
DNAJC19 interacts with LGALS3BP (BioGRID) [PMID 33957083]; LPAR4 (IntAct/BioGRID) [PMID 28514442]; LRPPRC (BioGRID) [PMID 33957083]; LSG1 (BioGRID) [PMID 33957083]; MAD2L2 (IntAct/BioGRID) [PMID 29656893]; MAGEA1 (BioGRID) [PMID 26186194]; MAGEA8 (BioGRID) [PMID 33961781]; MAIP1 (BioGRID) [PMID 27499296]; MCPH1 (BioGRID) [PMID 29150431]; MFSD8 (IntAct/BioGRID) [PMID 28514442]; MIX23 (BioGRID) [PMID 27499296]; MMAB (BioGRID) [PMID 33957083]; MRPL12 (BioGRID) [PMID 33957083]; MRPL13 (BioGRID) [PMID 33957083]; MRPL20 (BioGRID) [PMID 33957083]; MRPL21 (BioGRID) [PMID 33957083]; MRPL22 (BioGRID) [PMID 33957083]; MRPL4 (BioGRID) [PMID 33957083]; MRPL43 (BioGRID) [PMID 33957083]; MRPL44 (BioGRID) [PMID 33957083]; MRPL49 (BioGRID) [PMID 33957083]; MRPL50 (BioGRID) [PMID 33957083]; MRPL53 (BioGRID) [PMID 33957083]; MRPL58 (BioGRID) [PMID 33957083]; MRPS10 (BioGRID) [PMID 33957083].
DNAJC19 interacts with MRPS14 (BioGRID) [PMID 33957083]; MRPS16 (BioGRID) [PMID 33957083]; MRPS17 (BioGRID) [PMID 33957083]; MRPS18B (BioGRID) [PMID 33957083]; MRPS2 (BioGRID) [PMID 33957083]; MRPS22 (BioGRID) [PMID 33957083]; MRPS23 (BioGRID) [PMID 33957083]; MRPS24 (BioGRID) [PMID 33957083]; MRPS25 (BioGRID) [PMID 33957083]; MRPS26 (BioGRID) [PMID 33957083]; MRPS27 (BioGRID) [PMID 33957083]; MRPS28 (BioGRID) [PMID 33957083]; MRPS31 (BioGRID) [PMID 33957083]; MRPS34 (BioGRID) [PMID 33957083]; MRPS35 (BioGRID) [PMID 33957083]; MRPS5 (BioGRID) [PMID 33957083]; MRPS6 (BioGRID) [PMID 33957083]; MRPS7 (BioGRID) [PMID 33957083]; MRPS9 (BioGRID) [PMID 33957083]; MTNAP1 (BioGRID) [PMID 33957083]; MYCN (BioGRID) [PMID 35013218]; NCL (BioGRID) [PMID 33957083]; NDUFA12 (BioGRID) [PMID 33957083]; NDUFA2 (BioGRID) [PMID 33957083]; NDUFA4 (BioGRID) [PMID 27499296].
DNAJC19 interacts with NDUFA5 (BioGRID) [PMID 33957083]; NDUFA7 (BioGRID) [PMID 33957083]; NDUFA9 (BioGRID) [PMID 33957083]; NDUFAF2 (BioGRID) [PMID 33957083]; NDUFAF3 (BioGRID) [PMID 33957083]; NDUFAF4 (BioGRID) [PMID 33957083]; NDUFS1 (BioGRID) [PMID 33957083]; NDUFS2 (BioGRID) [PMID 33957083]; NDUFS3 (BioGRID) [PMID 33957083]; NDUFS4 (BioGRID) [PMID 33957083]; NDUFS6 (BioGRID) [PMID 33957083]; NDUFS7 (BioGRID) [PMID 33957083]; NDUFS8 (BioGRID) [PMID 33957083]; NDUFV1 (BioGRID) [PMID 33957083]; NDUFV2 (BioGRID) [PMID 33957083]; NDUFV3 (BioGRID) [PMID 33957083]; NME4 (BioGRID) [PMID 33957083]; NPM1 (BioGRID) [PMID 33957083]; NSUN4 (DIP) [PMID 27389535]; OGDH (BioGRID) [PMID 33957083]; OSBPL8 (BioGRID) [PMID 33957083]; P2RX4 (IntAct/BioGRID) [PMID 26186194, 28514442, 33961781]; PAM16 (BioGRID) [PMID 20053669, 33957083, 33961781]; PCDHGB1 (IntAct/BioGRID) [PMID 28514442]; PDE12 (BioGRID) [PMID 33957083].
DNAJC19 interacts with PGRMC1 (BioGRID) [PMID 33957083]; PHB1 (BioGRID) [PMID 27025967, 33957083]; PHB2 (BioGRID) [PMID 33957083]; PPM1G (BioGRID) [PMID 33957083]; PPP6R1 (BioGRID) [PMID 33957083]; PTCD1 (DIP) [PMID 27389535]; PTCD3 (BioGRID) [PMID 33957083]; PTH2R (BioGRID) [PMID 33961781]; PTPMT1 (BioGRID) [PMID 33957083]; PYCR2 (BioGRID) [PMID 33957083]; RAB11B (DIP) [PMID 27389535]; RAMP2 (BioGRID) [PMID 33961781]; RANBP6 (IntAct/BioGRID) [PMID 28514442, 33961781]; RARA (BioGRID) [PMID 33957083]; RCN2 (BioGRID) [PMID 33957083]; RHOG (BioGRID) [PMID 31871319]; RPL15 (BioGRID) [PMID 33957083]; RPL18 (BioGRID) [PMID 33957083]; RPL18A (BioGRID) [PMID 33957083]; RPL27 (BioGRID) [PMID 33957083]; RPL34 (BioGRID) [PMID 33957083]; RPL4 (BioGRID) [PMID 33957083]; RPL6 (BioGRID) [PMID 33957083]; RPL7 (BioGRID) [PMID 33957083]; RPL7A (BioGRID) [PMID 33957083].
DNAJC19 interacts with RPL8 (BioGRID) [PMID 33957083]; RPLP0 (BioGRID) [PMID 33957083]; RPLP2 (BioGRID) [PMID 33957083]; RPN1 (BioGRID) [PMID 33957083]; RPS12 (BioGRID) [PMID 33957083]; RPS29 (BioGRID) [PMID 33957083]; RRP1 (BioGRID) [PMID 33957083]; SFPQ (BioGRID) [PMID 22939629]; SHMT2 (BioGRID) [PMID 33957083]; SLC15A1 (IntAct/BioGRID) [PMID 28514442, 33961781]; SLC1A1 (IntAct/BioGRID) [PMID 28514442, 33961781]; SLC22A4 (BioGRID) [PMID 33961781]; SLC2A12 (IntAct/BioGRID) [PMID 28514442, 33961781]; SLC30A9 (BioGRID) [PMID 33957083]; SLC37A3 (IntAct/BioGRID) [PMID 28514442, 33961781]; SLC39A12 (IntAct/BioGRID) [PMID 28514442]; SLC5A6 (BioGRID) [PMID 33961781]; SLTM (BioGRID) [PMID 22939629]; SPACA1 (IntAct/BioGRID) [PMID 26186194, 28514442, 33961781]; SRP14 (BioGRID) [PMID 33957083]; SSBP1 (BioGRID) [PMID 33957083]; STK36 (BioGRID) [PMID 33961781]; STOML2 (BioGRID) [PMID 33957083]; TACO1 (BioGRID) [PMID 33957083]; TFAM (BioGRID) [PMID 33957083].
DNAJC19 interacts with TFAP2A (IntAct) [PMID 24835590]; TIMM17A (BioGRID) [PMID 20053669]; TIMM44 (BioGRID) [PMID 33957083]; TMEM231 (BioGRID) [PMID 33957083]; TRIM24 (BioGRID) [PMID 33957083]; TRMT10C (BioGRID) [PMID 33957083]; TSPAN15 (BioGRID) [PMID 33961781]; TSPAN5 (IntAct/BioGRID) [PMID 26186194, 28514442, 33961781]; TUBB6 (BioGRID) [PMID 33957083]; TWNK (BioGRID) [PMID 33957083]; UGT1A5 (BioGRID) [PMID 33961781]; VNN2 (IntAct/BioGRID) [PMID 28514442]; YME1L1 (BioGRID) [PMID 33957083].
DNAJC19 is in a complex with DNAJC15 (IntAct) [PMID 10339406, 14681455, 32074073]; GRPEL1 (IntAct) [PMID 10339406, 14681455, 32074073]; GRPEL2 (IntAct) [PMID 10339406, 14681455, 32074073]; HSPA9 (IntAct) [PMID 10339406, 14681455, 32074073]; PAM16 (IntAct) [PMID 10339406, 14681455, 32074073]; ROMO1 (IntAct) [PMID 10339406, 14681455, 32074073]; TIMM17A (IntAct) [PMID 10339406, 14681455, 32074073]; TIMM17B (IntAct) [PMID 10339406, 14681455, 32074073]; TIMM21 (IntAct) [PMID 10339406, 14681455, 32074073]; TIMM23 (IntAct) [PMID 10339406, 14681455, 32074073]; TIMM44 (IntAct) [PMID 10339406, 14681455, 32074073]; TIMM50 (IntAct) [PMID 10339406, 14681455, 32074073].